Gene set: MAP1S
Species: Homo sapiens
Database: Harmonizome dataset Pathway Commons Protein-Protein Interactions
Description: microtubule-associated protein 1S.  (NCBI Entrez Gene Database, 55201)
Link: http://www.ncbi.nlm.nih.gov/gene/55201
Set type: interacting protein
Association: protein-protein associations from low-throughput or high-throughput protein-protein interaction data
Measurement: association by data aggregation

Genes (1104):
EWSR1, LRRC47, MYO6, MARS1, SEPTIN2, KRT2, EEF1D, RPS6KA1, IQSEC1, RPS25, MPO, ZNF787, CPSF7, ATP6V1A, HNRNPD, MAP2K3, NEDD4, CDC42BPG, RPS24, SCAMP1, THRAP3, SRSF11, DIAPH1, ERGIC2, CDC42,
SEC24C, GNA11, VPS35, LSG1, RRAS2, DDX41, CAB39, LIG3, ACACA, CHMP6, KRT78, KRT14, SAV1, BLOC1S2, SNRNP200, ACAP2, SET, MRPS14, KCNH2, KYAT3, RASSF4, ANKFY1, SNX14, HSP90AB1, YKT6,
RASAL3, RASSF5, RBM14, MAP1LC3A, HNRNPH2, ATP6V1C2, HECW2, EIF4B, VPS37B, EHD4, FIG4, HMGB2, PTPN6, NPM1, SEC22B, RASSF3, CLTA, SERBP1, GOLPH3L, PTK2, PURA, DDX6, NIPSNAP1, DSP, CSNK2A2,
ZNF638, SSBP1, IGF2BP1, SCAF11, EIF3K, DYNC1LI2, SRSF2, YAE1, G3BP2, ERBB3, SYK, OSBPL8, SQSTM1, ABI1, PSAP, CAMK2G, ARL5A, QARS, NAAA, RPS10, RECQL, RALA, MON2, PKM, GDI2,
HNRNPK, RCBTB1, RAB20, SEPTIN7, DYNLL1, RBM27, CPSF6, XAB2, GOSR2, EIF3C, PRRC2C, TMA16, FIP1L1, RFC4, RNPS1, IK, RPL4, LARS1, RPL36A, CDC42BPB, VIM, NEK9, NAPG, TRIM21, SREK1,
URGCP, WASH2P, CLTC, MARK3, SPC25, SLC2A4, ARF6, EXOSC2, GMDS, PABPN1, BLOC1S1, MRPS11, DDX24, KHSRP, SOCS3, SNRPB2, STX12, DOP1B, SNTB2, PDIA6, AP2B1, RAB35, IQCB1, VRK1, ERBIN,
ELAVL1, ATP1A1, RFC3, RHOT1, MTHFD1L, KRT13, PRKAG1, ATP6V1B2, RAB25, TMEM160, STAT6, LRBA, KRT10, AP1S1, FOXK1, CALU, SH3BP1, TNK1, AIMP2, RPS6KA5, MYCBP2, SEC23A, AHSA1, RBM12B, TNFAIP8,
GTF2I, PRDX2, DHX9, ARFGEF1, USP9X, MTHFD1, ARHGEF2, TRMT112, MOB4, HSD17B4, SMC4, KEAP1, RAB5B, CLCN7, FAM91A1, LSM14A, TNRC6B, MAD2L1, MAP7D1, STK4, SRRM2, HADHA, LTV1, SNX1, RPL37,
DNAJA2, STAT3, RPS11, MAPK8, SYNJ2BP, EIF3L, BUD31, IRF9, NCSTN, RPL18A, GPI, PITPNM1, PRKAR2A, RTRAF, PRPF39, ZFPL1, ECSIT, NFKB1, FNBP1L, DAZAP1, CKB, ZNF207, COG4, TTI1, RPL35,
RPS29, EFTUD2, ALB, EIF3F, PPP1CC, RB1, PPP2R2A, GTF2B, UHRF1, ANAPC7, DAP3, PDCD6IP, HNRNPLL, KRT5, PHLDA2, SEL1L, GOLGA7, ALDH3A2, CKAP5, PRRC2A, CCT7, KLC2, RPS6, SEC24B, PPA1,
RAB5A, PDS5B, HSPA1B, SLC25A6, STEAP3, WLS, GBF1, MDH2, SNRPD1, PDXK, DNAJC10, MAP1B, SNX6, TIAL1, FGD3, ROCK1, SNX4, BCAP31, PLEK2, NSF, EPRS1, SLC25A3, RPS16, EHD1, EEF1A2,
STK3, RPL18, RBM10, RMND1, ARAF, PPT1, VPS16, RPL13, GOLT1B, ZC3HAV1, TRMT2A, RIC8A, AHCY, RAB43, SLC16A1, HAX1, LEMD3, AP3M1, KHDRBS1, POFUT2, SUB1, PAICS, RHEB, GADD45GIP1, TRAP1,
KNTC1, SEC61G, RABL2A, POLD2, HERC2, RPL24, HOOK2, NUCLEOLIN, RPS7, ADRM1, SNX17, VPS26A, PTBP1, NRAS, RASSF1, ZW10, CCT8, UBC, LUC7L2, DGAT2L7P, AIFM1, NOB1, STRN3, ILK, LLGL1,
ARL8B, NXF1, PHGDH, RAB1B, MCCC2, H2BC21, KLHL12, GABARAP, HSPA4, TGM3, RPS4X, MOSPD2, RPL21, PTK2B, RPL23A, CCT5, USP10, BNIP1, SNX9, DDX5, STAM, RBM26, SRSF10, RAP2B, RPS6KA4,
RFC1, RBX1, RPLP1, RHOF, VPS52, TUFM, CFAP410, PARP1, OSBP, RBM15, HTT, ARL2, DDX55, TRMT6, PSPC1, TFG, VPS29, CSTB, HNRNPH1, EXOC3, USE1, ERP44, COPE, RIN1, SFPQ,
NAGLU, ATP5F1B, RAB2A, VPS39, BIN1, MYO1B, RPL14, FGFR1OP2, TUBA3C, PHB2, PPP2R1B, SMARCC2, RPS15A, HNRNPAB, PABPC1, TXLNA, LSM12, BPY2C, EEF1G, RANGAP1, OSBPL3, ABR, NUDC, CALR, CIB1,
RRP1, OAT, TAP2, EXOC8, SHMT1, ANAPC1, PRPF38B, LANCL1, STX18, EIF3A, EIF3G, PUF60, KRT75, USP39, RPS17, SRP14, AP3B1, STAT5B, HNRNPCL1, RAP1GDS1, HSPH1, ARHGAP8, VPS28, STXBP3, GART,
RAB3GAP2, PTPN9, PRPF8, TIA1, TBC1D17, NEK1, PHF3, WASHC5, NF2, KIF5B, GALC, CDK11A, DYNLRB1, TAOK1, EEF2, ERC1, SCAMP3, UNC93B1, FYCO1, ATG4A, IRS4, NEU1, CYP2C8, TRMT61A, DDX3X,
GEMIN5, ILF3, RPL17, RFC5, GSTP1, GMPS, ARL6IP1, NEB, CDC37, LSM3, C18orf32, AP2M1, SUPT5H, XPOT, PTP4A1, PPIA, RBM15B, KIF11, FLG2, SSB, SACM1L, TLN1, PDCD4, SNRPE, NUP210,
TGFBRAP1, RPL27A, COG3, EIF3H, STAT1, TRAPPC4, DDX20, SH3GLB1, RUFY1, RAB1A, YTHDF3, ACSF2, RPLP0, CISD2, STX3, SCARB2, YLPM1, CARM1, STXBP2, SMAD2, XRN2, HNRNPDL, SHMT2, PNO1, PCMT1,
STIP1, HGS, LSM2, GABARAPL2, MRPL40, DTNBP1, SNRPG, VPS33A, ZNF326, RAB7A, MAP1A, SMAD4, C1QBP, STK38, ATR, SRSF5, SEPTIN11, SND1, MMP2, DBR1, CAD, RAB8A, PDS5A, KRT77, RPS8,
CCAR1, SH3GL2, ATP6V1D, RBM3, WDFY3, RPS9, STX7, HSPA1L, NONO, SPTAN1, PRPF6, SEC61A1, NEDD1, CTPS1, SGK3, RBM39, MTDH, AGO1, DOK1, GRTP1, RUVBL1, HSPA6, YBX3, MOB1B, MIF,
TAP1, SNX5, TRIM28, GRWD1, ALYREF, RNMT, BEND5, RPS3A, SYNCRIP, HADHB, SLC30A9, CDIPT, SPTBN1, SDHA, EIF3B, ARCN1, MTOR, STRN4, DYNC1LI1, TUBB2A, RBM12, CLTCL1, HSP90AB2P, SH2D3A, CHTOP,
SCYL1, YTHDF2, NF1, RPSA, PCNA, DDX17, CCT3, ACLY, EXOC7, RPL12, RSU1, ANXA2, VTA1, COPZ1, CPAP, NAP1L1, VPS18, EEF1A1, PLEC, KRT9, SRRM1, KCNAB1, LAMP2, RHOT2, RBM22,
CAPZB, DSG1, DNAJC7, RAB21, GRB2, MAPK3, TAOK3, RPS28, CDC23, VPS51, GAPDH, FLNB, EXOC5, AIMP1, TPR, DDX42, LARP4B, CORO1C, TBC1D4, HAUS1, HIP1R, HSPA8, SNRPC, VASP, SCAMP2,
APPL2, SEPTIN8, SRRT, PLOD1, EPB41L2, DST, LIN7C, PDHB, PRKAA1, SEC31A, ARHGAP17, ARL15, PRKAB1, ARAP3, MVB12A, SEPTIN9, AP2A2, TBC1D1, RASSF6, CUX1, IQGAP2, AGO2, HAUS3, BUB3, COXFA4,
DOCK5, SLC25A13, TCP1, XPO6, PRKDC, ARHGEF1, EXOC1, VPS25, SRSF4, RPL11, GFAP, PPP2R1A, VAPB, ANXA9, SF3B1, SNX12, RPS27, NUDT1, REPS1, SNAP23, HNRNPUL1, ENO2, PPM1B, TARDBP, RAC1,
LRPPRC, TXN, MAP1LC3B, CDK3, RBMXL2, CLINT1, DNM1L, ERH, ATG4B, U2AF2, RPL38, HOOK1, GPRC5A, ALDH1B1, THOC6, PSMB5, GSK3B, F8, GOLPH3, FUNDC1, AP3S1, LAMP1, PRDX1, CDC42SE2, BAG4,
AMPD1, RAB18, PLOD3, TAF15, SNAP29, FXR1, SMC3, CHP1, KCTD12, TBC1D15, ENO1, PCTP, SRSF7, G3BP1, TRA2A, CALM1, TSLIG3B, TBC1D9B, DENND3, NME1, PTBP3, MAPK1, NIPSNAP2, SFT2D2, HIP1,
GTPBP1, API5, GBA1, SH3GLB2, PHB1, CHEK1, LDHB, FASN, TM9SF1, STX4, MTAP, HSPA7, PEF1, FKBP3, ELMO3, CAPRIN1, HSD17B10, HNRNPM, ITPK1, PLIN3, VAPA, CIZ1, KPNA2, RASSF2, HNRNPA3,
RCC2, DGKQ, RPL22, HDAC4, TTN, SDF4, TJP2, RPS18, PABPC4, MCM3, RPL23, XRCC6, TSC1, MYOF, STK39, EMG1, SRSF9, BUD23, WDFY1, KDM3B, EXOC2, SRPX, SUPT4H1, HNRNPA1, HNRNPF,
RBMX, KCNAB2, MVP, HNRNPR, PIK3R1, NUP214, SNF8, CCT4, SSR4, RUVBL2, TRIM25, SCFD2, PCYOX1, DHX15, DARS1, PCBP1, ASPH, PACSIN2, XRCC5, PICK1, TELO2, TUBB, PTPN1, EEF1E1, DDX1,
CPLX1, CDK1, CELF2, MAP2K4, EPHB2, BLOC1S4, DIS3, ZCCHC8, VPS11, RPS21, TUBGCP2, RAB3GAP1, COPB1, DYNC1H1, NCAPG, TRAPPC5, CSNK2A1, TSLIG3A, CSNK1D, EIF3I, FUS, MOV10, TMEM109, XPO7, SRP9,
AGK, DLD, FUBP3, HDLBP, EXOC4, KRT24, IST1, ARHGAP1, B2M, EIF3M, RALB, MAP4, SCAMP4, CPSF2, PDZD8, KRT76, SLC25A5, XPNPEP3, ATG3, JUP, SNX3, ATP6V1E1, GGH, HNRNPA2B1, RINT1,
DLAT, PITPNA, MAT2A, FERMT1, SNX13, DOCK1, RARS1, SNRPB, SIKE1, ZWILCH, MARK2, KRT1, GOLIM4, DHX8, UBE2L3, HSP90AA1, STRAP, ATP5F1A, GNAQ, H1-2, TIMM50, POLD1, MAP2K2, SAMHD1, KIFC1,
CASK, TRIM41, STRBP, MCM2, PUS7, TBC1D10B, KRT27, GOSR1, SNAPIN, RHOA, RRAS, LSM6, VAMP3, SAFB, RHOG, RFC2, ANXA1, HLA-B, PRDX6, ATP6V0C, VAC14, EIF4H, RANBP2, TECR, EIF3E,
BAIAP2, RPL6, PUS7L, ACTBL2, HNRNPL, ARHGAP18, RAB13, DCTN2, COG5, TUBA4A, RPS6KA3, TRAPPC3, LGALS3BP, COPB2, CCT6A, SELENBP1, PLA2G4A, SF3B3, NIBAN2, PMF1, AP2A1, SNRPD3, EEF1B2, VPS33B, SNX8,
STRIP1, STOML2, UBAP2L, RPS14, PLEKHA1, GLO1, TMED1, RPL5, RPS12, HACD3, PCBP2, STRN, RPL26, PPP1CA, GSN, GAPVD1, FLII, YIF1A, GM2A, RBBP6, SLMAP, EHHADH, HSPB1, HUWE1, HSPD1,
RPL3, LSM7, PFN1, KLC1, OSBPL11, KRT16, GOPC, EIF5A2, DUSP3, XPO4, ACTB, RAP1A, HSPA4L, MAPK14, SMC1A, RAB9A, AP3D1, ARFRP1, RPTN, RPS26, MRPS22, KRT71, RPS13, LDHA, CDK5,
RPS2, RPS23, PRKCI, SEC61B, EPB41L5, CSTF2, STARD7, MSH6, PRDX3, PGAM5, NSRP1, MAPK13, EXPH5, SNX27, PLEKHF2, HNRNPC, STX17, OXSR1, FOXK2, SF3A1, FLNC, CSDE1, CLASP2, NKIRAS2, LAMTOR3,
HNRNPUL2, JAK1, EGFR, RPL8, ITPRIP, CSTF3, CPSF3, TAGLN2, MSH2, TTC19, HNRNPU, CLPB, NUP88, DNAJA1, SNRPD2, DDX21, GDI1, ANXA6, USO1, WDR48, CPSF1, SRSF1, FUBP1, PDCD6, RPLP2,
ERGIC1, ATP6V1H, HNRNPH3, HSPA9, RANBP1, PSEN1, POLDIP3, RPS3, RPS20, HNRNPA0, PIN1, NCOA5, TUBA1C, MATR3, EIF4G1, S100A9, PHLDA3, CSTA, STX5, UBA52, ARHGEF26, BCLAF1, WASHC4, TUBB4B, ILF2,
HSPA5, LYN, CTSA, EIF3D, DYNC1I2, PIK3R4, IARS1, TSG101, NSMAF, LARP1, AGO3, FLG, SNX2, SIGMAR1, SRSF3, KARS1, DOCK7, MAPKAPK2, ACTA2, NAPA, ARHGEF10L, VPS45, STAT5A, SKP1, NUDT21,
ATG7, SHD, SNX15, NEK6, SNX7, KLC4, EIF5A, APOBEC3B, RTCB, CUL9, ARFGEF2, CCT2, EXOC6, RPL31, SLIRP, CIRBP, SNRPA1, CFL1, ERLIN2, NAA38, SEPTIN10, AGL, POLD3, VPS36, FGD4,
SAFB2, CLN5, TUBB1, U2AF1
